SYNGR2 (Homo sapiens): relations recorded in curated interaction databases

SYNGR2 interacts with ADGRE5 (IntAct/BioGRID) [PMID 28514442, 33961781]; ADGRG5 (IntAct/BioGRID) [PMID 28514442]; ADORA2B (BioGRID) [PMID 33961781]; ANKRD22 (BioGRID) [PMID 33961781]; ATP4A (BioGRID) [PMID 17255364]; ATP6AP2 (BioGRID) [PMID 33961781]; AVPR2 (BioGRID) [PMID 33961781]; BDKRB2 (IntAct/BioGRID) [PMID 28298427]; C5AR1 (BioGRID) [PMID 33961781]; C5AR2 (IntAct/BioGRID) [PMID 28298427]; C9orf78 (BioGRID) [PMID 35241646]; CALCOCO2 (BioGRID) [PMID 33545068]; CCNF (BioGRID) [PMID 33729478, 36114006]; CCR4 (IntAct/BioGRID) [PMID 28298427]; CD274 (BioGRID) [PMID 32941674]; CFTR (IntAct) [PMID 36012204]; CMTM5 (BioGRID) [PMID 33961781]; COMTD1 (BioGRID) [PMID 33961781]; DRD2 (IntAct/BioGRID) [PMID 28298427]; EDNRA (IntAct/BioGRID) [PMID 26186194, 28514442, 33961781]; ESR1 (IntAct/BioGRID) [PMID 31527615]; ESR2 (BioGRID) [PMID 29509190]; F2RL1 (IntAct/BioGRID) [PMID 28298427]; FATE1 (IntAct/BioGRID) [PMID 21516116]; FPR1 (BioGRID) [PMID 33961781].
SYNGR2 interacts with FPR2 (IntAct/BioGRID) [PMID 28514442, 33961781]; GCGR (BioGRID) [PMID 33961781]; GOT1 (BioGRID) [PMID 33961781]; GPR182 (BioGRID) [PMID 33961781]; GPR35 (IntAct/BioGRID) [PMID 28298427, 33961781]; GPR45 (BioGRID) [PMID 33961781]; GPR52 (IntAct/BioGRID) [PMID 26186194, 28514442, 33961781]; HSPA8 (BioGRID) [PMID 32687490]; HTR1B (BioGRID) [PMID 33961781]; HTR2C (IntAct/BioGRID) [PMID 28514442]; LTB4R2 (IntAct/BioGRID) [PMID 28298427]; MAP1LC3B (BioGRID) [PMID 33545068]; MFSD4A (BioGRID) [PMID 33961781]; NBR1 (BioGRID) [PMID 33545068]; NCAPD3 (IntAct) [PMID 29028794]; NIPA2 (BioGRID) [PMID 33961781]; NPC1 (BioGRID) [PMID 33144569]; OPRM1 (IntAct/BioGRID) [PMID 28514442]; PCDHAC2 (IntAct/BioGRID) [PMID 28514442, 33961781]; PIGN (BioGRID) [PMID 33961781]; PRELID1 (BioGRID) [PMID 33961781]; RAB7A (BioGRID) [PMID 29360040]; RXFP1 (BioGRID) [PMID 33961781]; SALL1 (BioGRID) [PMID 34795231]; SCAMP2 (BioGRID) [PMID 33961781].
SYNGR2 interacts with SCARA3 (IntAct/BioGRID) [PMID 21516116, 25416956]; SLC18A2 (BioGRID) [PMID 33961781]; SLC22A16 (IntAct/BioGRID) [PMID 28514442]; SLC22A9 (IntAct/BioGRID) [PMID 28514442, 33961781]; SLC34A2 (IntAct/BioGRID) [PMID 28514442, 33961781]; SLC7A1 (IntAct/BioGRID) [PMID 28514442, 33961781]; SLCO1B1 (IntAct/BioGRID) [PMID 28514442, 33961781]; SPAG9 (BioGRID) [PMID 33961781]; SQSTM1 (BioGRID) [PMID 33545068]; ST6GALNAC6 (BioGRID) [PMID 33961781]; SYNE4 (IntAct/BioGRID) [PMID 26186194, 28514442, 33961781]; SYNGR1 (BioGRID) [PMID 33961781]; SYNJ2BP (BioGRID) [PMID 33961781]; SYPL2 (IntAct/BioGRID) [PMID 28514442]; TACR1 (IntAct/BioGRID) [PMID 28514442, 33961781]; TEX101 (IntAct/BioGRID) [PMID 30097533]; TMEM47 (BioGRID) [PMID 33961781]; TSPAN15 (BioGRID) [PMID 33961781]; VIPR1 (IntAct/BioGRID) [PMID 28514442]; VIPR2 (IntAct/BioGRID) [PMID 28514442, 33961781]; YIPF3 (BioGRID) [PMID 33961781]; ZFYVE27 (IntAct/BioGRID) [PMID 28514442].